Dicotyles tajacu: curated Gene Ontology annotations
Source: UniProt-GOA
Evidence codes: ISS sequence or structural similarity

mitochondrial inner membrane (cellular component, GO:0005743)
- MT-CYB (Cytochrome b): located in, ISS
